HES1High progenitor cell, Stomach
Homo sapiens, CellMarker 2.0

Papers: Tracing the temporal-spatial transcriptome landscapes of the human fetal digestive tract using single-cell RNA-sequencing. Nature cell biology 2018 (PMID 29802404)
Tissue: Stomach
Condition: normal

Marker genes (2):
- ALDH1A3 (aldehyde dehydrogenase 1 family member A3): single-cell sequencing (PMID 29802404)
- PLXDC1 (plexin domain containing 1): single-cell sequencing (PMID 29802404)
